Organism: Homo sapiens
Source: miEAA, GO Annotations indirect mature

microRNAs (196):
hsa-miR-2355-5p hsa-miR-6513-5p hsa-miR-6752-3p hsa-miR-125a-3p hsa-miR-6780a-3p hsa-miR-3183 hsa-miR-211-3p hsa-miR-6769b-3p hsa-miR-3144-5p hsa-miR-3913-3p hsa-miR-6810-3p hsa-miR-4286 hsa-miR-548at-5p hsa-miR-603 hsa-miR-1266-5p hsa-miR-6797-5p hsa-miR-23a-3p hsa-miR-6825-5p hsa-miR-6739-3p hsa-miR-32-3p hsa-miR-6873-3p hsa-miR-340-5p hsa-miR-7-2-3p hsa-miR-3943 hsa-miR-7106-5p
hsa-miR-887-5p hsa-miR-7-1-3p hsa-miR-3692-3p hsa-miR-3065-5p hsa-miR-6745 hsa-miR-3689a-3p hsa-miR-186-5p hsa-miR-5590-3p hsa-miR-640 hsa-miR-101-3p hsa-miR-501-5p hsa-miR-6787-5p hsa-miR-6811-3p hsa-miR-4441 hsa-miR-6810-5p hsa-miR-190a-3p hsa-miR-1178-5p hsa-miR-346 hsa-miR-4747-5p hsa-miR-30b-3p hsa-miR-3196 hsa-miR-4699-3p hsa-miR-4273 hsa-miR-3180 hsa-miR-6816-5p
hsa-miR-1277-5p hsa-miR-4749-5p hsa-miR-6881-3p hsa-miR-3179 hsa-miR-548av-3p hsa-miR-4481 hsa-miR-8485 hsa-miR-4789-3p hsa-miR-378a-5p hsa-miR-6719-3p hsa-miR-4668-5p hsa-miR-4723-3p hsa-miR-4328 hsa-miR-938 hsa-miR-98-5p hsa-miR-6883-5p hsa-miR-142-5p hsa-miR-1225-3p hsa-miR-4256 hsa-miR-7110-3p hsa-miR-525-3p hsa-miR-1296-3p hsa-miR-3202 hsa-miR-425-3p hsa-miR-1911-3p
hsa-miR-6780a-5p hsa-miR-1224-3p hsa-miR-130a-3p hsa-miR-6506-5p hsa-miR-3130-3p hsa-miR-484 hsa-miR-3612 hsa-miR-6505-5p hsa-miR-627-3p hsa-miR-383-3p hsa-miR-1273h-5p hsa-miR-4311 hsa-miR-4798-5p hsa-miR-8064 hsa-miR-485-3p hsa-miR-30c-2-3p hsa-miR-6730-3p hsa-miR-2114-5p hsa-miR-5589-5p hsa-miR-6514-3p hsa-miR-1306-5p hsa-miR-3165 hsa-miR-186-3p hsa-miR-4745-5p hsa-miR-1233-3p
hsa-miR-5585-3p hsa-miR-6734-3p hsa-miR-130b-3p hsa-miR-6794-3p hsa-miR-4652-5p hsa-miR-6777-5p hsa-let-7b-5p hsa-miR-4313 hsa-miR-4677-5p hsa-miR-5011-5p hsa-miR-6886-3p hsa-miR-3180-3p hsa-miR-3124-3p hsa-miR-6754-5p hsa-miR-6083 hsa-miR-3926 hsa-miR-4524a-3p hsa-miR-6729-3p hsa-miR-6753-5p hsa-miR-6821-3p hsa-miR-4270 hsa-miR-548s hsa-miR-5089-5p hsa-miR-221-3p hsa-miR-3122
hsa-miR-30c-1-3p hsa-miR-3689c hsa-miR-149-3p hsa-miR-1908-5p hsa-miR-18a-3p hsa-miR-6801-3p hsa-miR-3692-5p hsa-miR-6858-3p hsa-miR-329-3p hsa-miR-96-5p hsa-miR-335-5p hsa-miR-3941 hsa-miR-7156-5p hsa-miR-3689b-3p hsa-miR-3934-5p hsa-miR-133a-3p hsa-miR-619-5p hsa-miR-107 hsa-miR-5692b hsa-miR-150-5p hsa-miR-4676-5p hsa-miR-362-3p hsa-miR-524-3p hsa-miR-133b hsa-miR-4524b-3p
hsa-miR-4251 hsa-miR-3660 hsa-miR-214-5p hsa-miR-6817-3p hsa-miR-539-5p hsa-miR-489-3p hsa-miR-6778-3p hsa-miR-3934-3p hsa-miR-500a-3p hsa-miR-4518 hsa-miR-485-5p hsa-miR-500a-5p hsa-miR-6765-3p hsa-miR-24-3p hsa-miR-6790-3p hsa-miR-3191-3p hsa-miR-6788-5p hsa-miR-421 hsa-miR-4775 hsa-miR-7111-3p hsa-miR-4284 hsa-miR-4731-5p hsa-miR-9500 hsa-miR-575 hsa-miR-410-3p
hsa-miR-432-3p hsa-miR-6785-5p hsa-miR-4706 hsa-miR-5196-5p hsa-miR-4728-5p hsa-miR-4526 hsa-miR-5692c hsa-miR-3913-5p hsa-miR-663a hsa-miR-491-5p hsa-miR-363-5p hsa-miR-6804-3p hsa-miR-3190-5p hsa-miR-615-3p hsa-miR-6799-5p hsa-miR-764 hsa-miR-650 hsa-miR-450a-1-3p hsa-miR-140-3p hsa-miR-6779-5p hsa-miR-6889-5p

microRNA set: brown fat cell differentiation (GO:0050873)
